microRNA set: MSL1
Species: Homo sapiens
Database: miEAA, miRTarBase mature

microRNAs (16):
hsa-miR-218-5p, hsa-miR-2278, hsa-miR-497-5p, hsa-miR-539-5p, hsa-miR-16-5p, hsa-miR-8485, hsa-miR-424-5p, hsa-miR-6838-5p, hsa-miR-103b, hsa-miR-195-5p, hsa-miR-5694, hsa-miR-4428, hsa-miR-451b, hsa-miR-15a-5p, hsa-miR-449b-3p, hsa-miR-15b-5p
